DGIdb Drug Targets 2026
Organism: Homo sapiens
Source: Harmonizome
Sets of proteins targeted by drugs by data aggregation

ENDOSULFAN: CXCL8, RORC, ESR1, NFE2L2, AR
  A cyclic sulfite ester that is 1,5,5a,6,9,9a-hexahydro-6,9-methano-2,4,3-benzodioxathiepine 3-oxide substituted by chloro groups at positions 6, 7, 8, 9, 10 and 10. (Chemical Entities of Biological Interest Ontology, CHEBI_4791)
EPITESTOSTERONE: AR
  An androstanoid that is the C-17 epimer of testosterone. (Chemical Entities of Biological Interest Ontology, CHEBI_42534)
APELIN-36: APLNR
CEFUROXIME AXETIL: ABCC3, ABCC4, HLA-A, ABCC2
BAMBUTEROL: BCHE, ADRB2
ACIFRAN: HCAR2, HCAR3
BAYU9773: CYSLTR2, CYSLTR1
CYNARIN: SRSF10
ORELABRUTINIB: BTK
BIOTINYLATED GAMBOGIC ACID: TXN2, TXN
AG 1295: FLT3, SMN2, SMN1, NPC1, RAB9A, ATAD5
YSFKPMPLAR: C3AR1, C5AR1
METHYLPREDNISOLONE ACETATE: NR3C1, NFE2L2, AR
TEROXIRONE: HSPB1, TP53, GMNN, NFE2L2, AR
ENOXACIN: ATP6V1B2, CCL18, TOP2A
PXS-4728A: AOC3
A134974: ADK
PTI-110: APP
MK-0752: APH1B, NOTCH2, APH1A, NOTCH1, GLUL
DNQX: ARSA, FASN, GBA1, HPGD, GMNN
SALMON CALCITONIN: PCSK1, CALCR, SPP1, BGLAP, PTH, BIRC5
NANDROLONE DECANOATE: AR, NFE2L2
  A steroid ester that has formula C28H44O3. (Chemical Entities of Biological Interest Ontology, CHEBI_7467)
METHACHOLINE: RUNX1, ADRB2, CHRM5
PECAVAPTAN: AVPR2, AVPR1A
BENZPHETAMINE: ADRA2A, ADRA1A
  Dextroamphetamine in which the the hydrogens attached to the amino group are substituted by a methyl and a benzyl group. A sympathomimetic agent with properties similar to dextroamphetamine, it is used as its hydrochloride salt in the treatment of obesity. (Chemical Entities of Biological Interest Ontology, CHEBI_3044)
ABEPRAZAN: ATP4B, ATP4A
XL-281: RAF1, BRAF
RALTEGRAVIR POTASSIUM: UGT1A9, HLA-B, UGT1A1
FLPLAR: C3AR1
R-333: SYK, JAK3
